# DNA 5-methylcytosine dioxygenase activity

Organism: Rattus norvegicus
Source: Gene Ontology annotations
Aspect: molecular function
Evidence codes: IBA biological aspect of ancestor; IEA electronic annotation; ISO sequence orthology

Catalysis of the reaction: 5-methylcytosine (5mC) in DNA + 2-oxoglutarate + O2 = 5-hydroxymethylcytosine (5hmC) in DNA + succinate + CO2. This reaction is the first step in the removal of cytosine methylated on position 5 in double-stranded DNA. This activity can iteratively oxidize 5hmC to 5-formylcytosine (5fC) and to 5-carboxylcytosine (5caC).

Genes annotated directly (3):
- Tet1 (tet methylcytosine dioxygenase 1): enables, IEA; IBA; ISO
- Tet2 (tet methylcytosine dioxygenase 2): enables, IEA; ISO
- Tet3 (tet methylcytosine dioxygenase 3): enables, IEA; IBA; ISO

Identifier: GO:0070579
Parent terms: is a 2-oxoglutarate-dependent dioxygenase activity; is a catalytic activity, acting on DNA
